# Orbital area, ventrolateral part, layer 6a

Organism: Mus musculus (genes given as human orthologs)
Source: Harmonizome dataset Allen Brain Atlas Adult Mouse Brain Tissue Gene Expression Profiles
Set type: tissue
Association: gene-tissue associations by differential expression of gene across tissues
Measurement: gene expression by in situ hybridization

High expression (675):
SEPHS1, REG4, MSL3, PXK, GMPR, C1orf50, TYROBP, TBX19, ATP23, PPME1, CYFIP2, CEP192, ASAP2, SREBF2, ABCD1, TAS2R10, ALG10, RFC2, PUM1, GPC2, SLC22A1, LOXL4, TNPO2, GSTM3, FOXRED2,
MEFV, SGTB, ADRB1, CDCA2, ZBTB43, PHRF1, CLCF1, USP12, SNUPN, AFAP1L1, CLCN3, AIMP1, NEUROG3, CTBS, DNM1, SYNGR4, TP63, TRIM23, ASAP1, PKN1, SLC17A4, RTN4, SERINC1, ISG20L2, PDZD7,
CNGA1, PIP4K2C, DCLRE1C, SASH3, MED11, CDIPT, HIVEP1, MSX2, SCAMP5, NASP, RAB33A, TRIM45, VAMP2, PIK3R2, RAD52, SLC2A6, CEP89, GALNT14, PFKM, JAKMIP2, UBN1, FHOD3, TLR2, RTN3, POLD3,
PRSS27, SLITRK1, VN1R4, GDF5, ATXN10, CENPE, ATP6V0C, HS3ST2, BABAM2, KRT80, RNF24, SLC22A16, FBLN2, SEMA4B, MADD, FLJ22184, MPHOSPH9, TSTD2, RSPO1, KCNIP3, HSPA4, FLRT1, OR10V1, SLC2A9, RAP1GDS1,
COQ10B, ABT1, DSC1, CENPB, MOV10L1, FANCD2, IMP4, HAGH, DIP2B, UBQLN4, ALX4, CLRN1, CASK, KIAA1217, ZNF287, PCNP, GOLM2, INPPL1, SEPTIN7, GPR82, ARPC3, CCL5, CAMK1, NUDT19, STAM,
SLFN5, NUDT11, WNT10A, S1PR3, CD2BP2, CYB5A, MS4A2, GNGT1, DMRTA1, ACTR6, TBC1D24, LY6G5C, PPP3R1, MYLK4, PRSS12, PLPP7, BMP3, DNASE1L3, NLRP3, PPP2R2C, ATP2B2, RNF133, GCDH, INTS14, PAMR1,
TEN1, EPHB6, CDH10, TSC2, ADGRL1, SNRPB2, CCL1, ZDHHC24, STRN4, RSF1, PTGS1, ADSS2, METTL9, AFG1L, PTPN23, LY6E, ECD, CPPED1, DNMT3L, PPP1R21, TMEM63C, NEU1, PTPN21, ORC4, GZF1,
ROCK2, NEIL2, KDELR1, MELK, SPRED3, PPP3CB, CHN1, RPL7L1, ABCC12, C11orf52, PAK5, CHSY3, DUSP14, BUB1B, S100A6, RNF216, MOB1A, CLVS1, SLA, ACTBL2, NT5C3A, SNX13, LEP, HNMT, PSMD8,
SERINC2, PCDHA4, RALA, FDX1, MMP17, GPR65, KCNH7, KCNJ3, KCTD2, FRMD6, TIMM23, PLXNA2, PHETA2, VPS8, MFSD1, KRT76, IGSF21, USP13, RALBP1, TTC9B, RAPGEF6, TLK1, ZNRF2, SLC30A5, SMIM7,
ZFYVE1, PEMT, SYN1, NDST1, TSSK1B, PTP4A1, SEL1L, ADCK1, WDR17, FYRD1, CCDC80, TM9SF2, RO60, DPM1, CCDC124, CFAP90, SPATA16, RAB39B, SPMIP3, YPEL3, LRFN2, UNC13A, PTPRU, UBE2E2, RNF8,
FASTKD2, CIT, CDK12, FXYD5, TMEM74, DACT1, RBBP9, RUNX2, ATP6V1H, FPR2, NGRN, MYNN, DKKL1, CWC25, THOP1, SFT2D1, TMEM14A, RGS11, PLCL2, RNF141, YWHAE, ATR, BSN, PON3, MBD4,
PURB, ELP4, IL4I1, SPACA9, RPS6KA3, ADAM18, TEX46, PDSS2, NPHP1, SNX18, GASK1B, GRM3, VWC2L, MRPL3, KIAA1191, LPCAT1, WDR4, FHIP1B, CASP2, LDHC, UBE2E1, NUDT3, SATB2, ARRDC5, STRBP,
CPSF4, YTHDC2, SLFNL1, SLC39A2, NAA25, TEPSIN, ZFYVE21, ATP13A1, PRICKLE1, GLI3, IFT54, PPFIA3, KIAA1549L, PGAM5, LTBR, SIM2, TRIM54, GP1BB, METTL5, KIFBP, UCMA, PDLIM1, PRKAR1B, KRTAP15-1, SNAP25,
ZDHHC2, WDR45B, ARPP19, MED22, ARFGEF3, SUPT4H1, CDH12, SSTR4, HK1, ATP1A1, TRIM32, TBR1, CRK, MLF2, POLR3B, FOXG1, CLSPN, SPNS3, MYL4, ARNT2, ITGAL, EPN2, KRT1, ZFAT, SPATA31F1,
ME3, RIOX1, POLDIP3, GALR2, BLOC1S3, ARHGEF39, DENND4B, CD226, COL12A1, ACTR5, SERTAD1, STXBP4, TTC8, SMAP1, ST6GAL2, PHF24, SAA2-SAA4, ABHD12, TIMM21, KCND1, CAVIN3, BBIP1, POLR3D, NCBP2, IER5L,
SYNJ2, TKTL1, CCL21, NSMCE3, MRC2, LTO1, FAM229B, PTPRN, PGM2L1, TADA3, CAPS2, CHRNA2, KLF9, B3GALT2, ATP5PD, PER1, SYNGR1, GNGT2, GADL1, ZNF704, MAP3K9, ANKRD27, CDK13, FHL2, TCEANC,
MPV17, SACK1C, GPR19, C8orf58, SDHAF2, TRIM6, TNR, SLC11A1, APBA2, SAG, ARHGAP23, CXXC5, PHF21A, YBX2, ATP6V0D1, CCND2, LMBRD2, NADSYN1, TET3, CYTIP, POLA1, TJP1, CMC1, DUSP3, NAT8B,
PCNX2, IRF4, NFYA, CPXCR1, RBM17, RIPOR1, SYCE1, GFRA2, SPIRE1, NDUFC2, SAP18, SYCE2, CDK18, ARHGAP25, STX11, UAP1, RGS20, B9D1, STK26, IER5, CWH43, VGLL2, NCF4, PCDHA13, GDNF,
SDK2, TFEB, PHTF1, SUSD5, ITGAV, VIPR2, MTERF1, PPID, TP53INP2, SREK1, NVL, SPATA32, P4HA1, ACVR1B, H1-3, PBLD, TSPAN32, GRIK3, FBXO4, PIK3R1, MAP3K13, ZNF296, TRMT44, TLE4, SNTB2,
SART1, TMEM196, RELL1, CNNM1, FAIM, TRA2A, CEACAM19, MAP3K10, KCNB2, DNAJB5, JPT1, PLK2, ZFP1, ALOX15, CDC25B, CACNG3, CBX1, OPA3, CHEK2, PCDHB2, RYR2, METTL27, AZI2, BMERB1, PHF21B,
NCAPG2, BORCS8, CASP16P, TRIM50, JCAD, OTOA, TOP2A, ZNF668, CNRIP1, WASF3, SLC41A1, HOXC8, TMEM60, OR7C1, NECAB3, EZH2, AHR, C16orf78, GPATCH1, STMN1, SCN3A, TSHR, VTI1A, MIB1, ST6GALNAC6,
SLC24A2, TMEM44, SLC6A2, CNPY3, IL5, PRR15L, OR1Q1, CPB2, MAPKBP1, SLC39A10, SLC5A8, BAK1, LIPT1, NCAM2, DTWD2, FNDC7, SOX8, CDKL3, HERPUD2, UQCC4, KCNQ5, GXYLT2, GABRR2, MDH1B, GALNT9,
ATF6, RARB, AMN1, CCDC32, DUSP7, TTC7A, STK25, G2E3, TTPAL, MAT1A, ZNF408, PPP2R2D, GAPVD1, RANBP9, EVI5, SMARCAD1, HSD3B1, VPS4B, TEX10, HGF, ADAM33, HIVEP3, GSKIP, RNF126, PIWIL2,
SOX11, COX15, RMDN1, CCNY, LPCAT4, AKR1C4, ICA1, DYNLT5, GDPD4, TACC3, FCHO2, LRIF1, SAXO1, ZNF773, ACRV1, SH2D4A, PFKP, HACE1, SCUBE1, TMEM151A, CAP2, SRR, DNMBP, FFAR3, BRK1,
TET2, PLEKHA3, SNCA, HNRNPH2, NPTX1, BRINP2, SYT7, ABCB11, NCKAP1, FMN2, VIPR1, DUSP23, FRRS1L, TMEM132A, FIS1, MED13L, TINF2, SLC35E1, ARFGEF1, SUMO2, RAB7A, BANF2, REM2, SLC25A16, UNC5A,
ZBTB1, GNB4, PHYHIPL, SCAI, KCTD13, SMIM23, TNNC1, AHRR, IL5RA, MROH9, IL1RN, LINGO1, DKK3, KPNB1, TRAPPC1, TMEM114, CYP27B1, COX17, ZNF250, STARD6, OSBPL3, STAG2, PCDHGC5, WWOX, EID2B,
CCNYL1, CADM4, GIPC1, P3H2, CA13, PER3, VSIG2, DMXL2, DCST1, EXOC7, ZBTB34, NR6A1, HS2ST1, ZDHHC9, SNW1, BCLAF3, TRIM39, HTR2A, GARRE1, LSP1, ZNF43, YDJC, SEPTIN1, CRNKL1, TCF23

Low expression (571):
PRR23A, AS3MT, RCL1, CYSLTR1, CASTOR1, QPRT, NEK2, MYADML2, FSHB, BLM, SPATA21, ICAM4, OR51A7, PCDHA2, CYP2C8, SLC41A3, PRR5, MCUR1, PRELP, OR13D1, LOC102723899, SNCG, CASQ1, BIRC7, ZBBX,
PTGIS, SLAMF6, SMO, ERCC6L, NRXN1, CBR1, LPAR5, ZNHIT6, TAF4B, PRLR, LAX1, RPUSD4, CNTFR, ZFP69, CCS, NCR1, MRPL35, TIE1, TMEM255B, HOXD8, MLXIPL, KCNE2, AVPR2, NUTF2, CDHR2,
LYRM1, GALM, PIP4P1, GFI1B, MSANTD1, MEPE, KRT26, IL2RA, GBP6, LIM2, PLAAT3, CRYBG1, NOP53, NUAK2, MPI, RANBP10, SYPL2, CHLSN, LOX, NDST2, ARHGAP30, GCK, TOP1MT, HES7, PHF20,
AEBP1, TES, NELL1, MPHOSPH6, CCDC54, RHOD, KATNA1, TFCP2, TMEM45B, AGMAT, GNRH1, EFCAB9, FN1, HPN, COA4, TRAF5, SPAG6, PARP16, TMPRSS11D, SLC27A5, OR2C1, SRPRA, STX18, DAO, FANCI,
RBKS, BMP15, ITIH2, MPO, MFNG, METTL3, UCP3, ABAT, PAQR6, TRPM3, SACK1H, CAMK2D, ZNF175, CATSPERG, TNFRSF13C, CFAP157, TMCO4, TRAM1L1, HEMK1, ORC3, CYP24A1, TREML1, AADAC, POU2F1, SFT2D2,
GLDN, GCAT, RUNDC3B, BTD, MAVS, CTXN2, STON1, MARCHF3, LDLR, CLTRN, INO80C, SDR9C7, S100A3, THADA, F10, VARS2, AKTIP, STPG4, COL1A2, GDF10, NINL, ADAMTSL4, IVD, SPINT2, PCDHGB3,
RNF213, DLX1, RAB27A, HLCS, SERPING1, HEG1, TNS2, LIN9, OR9Q1, VWA1, PIM3, RGL3, RPRD2, NAT2, TMLHE, RASSF6, FAM163A, TAAR2, YIF1A, SRGAP1, DENND2C, USP51, EFEMP1, ITIH5, RABEP2,
NAALAD2, SHH, IZUMO3, CAV1, ZNF48, GALNT1, YARS1, VPS26C, FBLN1, TAF9B, EPAS1, SLC4A7, IL1R1, P2RY10, KPTN, CD86, ENPP5, OR52J3, CPLANE1, KANK2, PELI2, DUS1L, STAP2, ZHX2, RASSF7,
CCDC169-SOHLH2, FBRSL1, UBE2C, NME8, STOM, FBLN7, MGP, DCPH1, STAT4, NKAIN2, UCP2, DRAP1, FASTKD4, C1QTNF9B, ATP13A2, TAS2R42, PGM3, IRX4, PI15, UBE2F, KRT27, RTL3, METTL15, GAS1, PIGP,
CEP72, BTBD9, UBN2, EFEMP2, SLC6A9, OR1N2, ISOC1, LOC100130301, C1orf35, PPOX, AP3B1, IL10RB, NXN, OLFML1, VAT1L, TNFSF13B, RENBP, NME4, VAMP1, PNPLA2, DNAJC21, KCTD19, ZBTB4, HLX, NMUR2,
PLCB3, AQP11, ACSM2A, LEMD2, RIPPLY2, HPGD, TCEAL9, CFAP161, MTHFR, SLC25A20, OPLAH, SEC16A, CCNO, CENPU, CIAO1, PTCRA, ALOXE3, TIMM22, EARS2, MORN2, TMEM221, CPTP, FBRS, CENPQ, GPR108,
PTPRCAP, LPIN1, SLC6A11, CNGA2, MGAT2, GHSR, KCNJ16, TMCC2, CGNL1, OR4M1, LIMK1, ALX1, FAM3B, VPREB3, BEGAIN, POU2AF3, FBXO44, SLC39A8, KICS2, FBN2, ZNF263, UAP1L1, TRAF2, FMO4, FRG1,
PDIK1L, PDHB, GPRIN2, NMU, C18orf54, HUS1, ZNF846, TMEM190, SLC7A13, RPP40, POU5F1, IMP3, IL12RB2, YWHAZ, GABRQ, ZNF627, NOP16, TEAD2, EGFL8, NID2, FHL1, FBN1, SLC43A1, NUP43, DIP2C,
ZNF780A, TEX22, ATP6V1C1, DDRGK1, SLC13A3, MLC1, IRAG1, RIOK1, SDC4, SEMA3B, ATP4A, IKZF2, COMMD8, HOXA5, MITD1, TRIM28, PKD2L1, DMC1, MANBA, GNPNAT1, KXD1, SMTNL2, FAM193A, ALDOC, DGKQ,
ZBTB7C, RHBDF2, DDX60, CYB5B, ATP1A4, GABRA2, STK35, CDH22, CD83, ABHD15, CARMIL3, SLC11A2, PDE6C, GJA1, XDH, HSPE1, NR4A2, POU2AF1, KLC1, RCAN3, MED30, SASH1, FREM2, FAM162A, TEX11,
THEM4, MARCHF8, STMND1, TXLNA, TVP23A, GDF11, PRSS36, TTC21A, RELA, CYREN, BRD10, ZFYVE19, NAT1, PDC, MNMIP1, ZNF473, AK8, UBXN2A, C8B, CRISPLD2, MCC, PAPSS2, DDIAS, SMAGP, SPATC1,
PRKAB1, ATL3, C4orf50, TSLIG1, CD320, ABL1, ZNF608, NDUFS8, ODF1, NDUFV3, TRAM2, KHSRP, PRPF38B, MAGEE2, SLC35E3, PIK3C2G, ICE2, PLA2G10, ARL5A, MRPL11, COMMD5, DISP2, APLNR, ZFHX3, KATNB1,
PLEKHG2, MED12, REN, SAXO5, LIF, PGBDF, REG1A, HGH1, HORMAD2, HMCES, DNAH11, LOC100129924, KPLCE, SDSL, RNFT2, CFAP97, VASH2, SPTA1, CD3G, TCIM, APBB1, IMPG1, LAMTOR2, CYP26A1, NPR1,
MUS81, PRKCSH, FAM168B, SPO11, DNAJC27, C1QL2, MAPK1IP1L, RPS28, FOXB1, C3, SMCO1, FIGN, PCBD2, RXRB, KLHDC8A, ATAD2B, CHCHD4, IRAK1, PIEZO1, ABHD14B, CHDH, SOAT2, RERE, ARHGAP9, TAT,
ICAM2, RD3, CYP2F1, IL33, GPR18, HMX3, GLI2, SH3BP1, RNF115, RBPMS2, ZNF639, ADAM28, ZNF764, PRDM5, TSFM, CELSR3, ISY1-RAB43, PNMA8B, MAP3K21, DYNC2H1, ELL3, ADRM1, FBXO40, TMEM229A, DDX55,
ALDH1L2, PPP1R10, UCHL5, NKTR, DUSP13B, FABP6, TXNRD3, BLOC1S5, SLC35G1, SLC27A3, RSU1, RALB, PLTP, CREB3L1, CEP162, ZNF665, SLC18A1, RHOQ, DRC10, TMEM25, PTAFR, STEAP2, LIPM, TRPT1, ZBTB7B,
MEGF11, ZNF521, PKP2, PRSS42P, EPB42, LNPEP, PHKB, APOH, ZFP91, SUV39H2, PBXIP1, PPARG, JAG2, MRPS35, ZNRF4, ITPRIP, LAPTM4A, HHAT, CLTA, CCDC92, CLIC6, ANKMY2, PYCR3, IL2RB, GSC2,
TM2D3, GAL, PRMT7, AQP4, HTRA2, USP36, SLC29A1, TRABD, L2HGDH, GTF2H4, ZSWIM1, SLC19A1, EIF4A2, TSPAN6, GCKR, CLK1, SLC2A2, ATP11A, BGN, PLLP, DPM3
